# Baraitser-winter syndrome 2

Organism: Homo sapiens
Source: GenCC gene-disease validity submissions

Genes (1):
- ACTG1 (actin gamma 1): definitive (autosomal dominant, ClinGen) PMID:22366783 PMID:26188271; strong (autosomal dominant, Labcorp Genetics (formerly Invitae)) PMID:327153 PMID:16950128; definitive (autosomal dominant, G2P) PMID:22366783 PMID:25052316; strong (autosomal dominant, PanelApp Australia) PMID:22366783 PMID:25052316

Identifier: MONDO:0013812
